ERK activator kinase (MEK)
Therapeutic Target Database, successful target

Synonyms: MEK; MAPKK; MAP kinase kinase

Drugs by highest clinical status
Approved: ARRY-162 (inhibitor)
Phase 2: NFX-179
Phase 1/2: HL-085
Phase 1: GDC-0623 (inhibitor); BI 3011441; RG7304 (modulator)
Patented: Pyridinone compound 1 (inhibitor); Quinazolines and azaquinazoline derivative 1 (inhibitor); PMID28594589-Compound-TABLE3C2 (inhibitor); Benzoheterocyclic compound 1 (inhibitor); Benzoimidazole derivative 1 (inhibitor); PMID28594589-Compound-TABLE3C12 (inhibitor); Azetidine derivative 2 (inhibitor); P-toluenesulfonate derivative 1 (inhibitor); N-(arylamino)sulfonamide derivative 1 (inhibitor); Pyridopyrimidine derivative 1 (inhibitor); Benzoimidazole derivative 2 (inhibitor); PMID28594589-Compound-TABLE3C14 (inhibitor); PMID28594589-Compound-TABLE3C1 (inhibitor)
